GO term: monoatomic anion transmembrane transport
Species: Gallus gallus
Database: Gene Ontology annotations
Description: The process in which a monoatomic anion is transported across a membrane. Monatomic anions (also called simple anions) are negatively charged ions consisting of exactly one atom.
Identifier: GO:0098656
Synonyms: anion transmembrane transport
Parent terms: is a monoatomic anion transport; is a monoatomic ion transmembrane transport
Child terms with annotated genes: chloride transmembrane transport (85); fluoride transmembrane transport (1); iodide transmembrane transport (2)
Aspect: biological process
Evidence codes: IBA biological aspect of ancestor; IEA electronic annotation

Genes annotated directly (3):
- LOC107056693 (uncharacterized LOC107056693): involved in, IBA; IEA
- LRRC8A (leucine rich repeat containing 8 VRAC subunit A): involved in, IBA; IEA
- LRRC8D (leucine rich repeat containing 8 family member D): involved in, IBA; IEA

Genes annotated directly: involved in, IEA (19):
SLC1A2, SLC4A5, SLC4A2, TMEM87B, SLC4A4, SLC4A1, P2RX5, SLC4A3, SLC4A7, A0A8V0XEZ3, A0A3Q2UC75, SLC4A9, SLC4A10, PANX1, SLC19A1, GPHRB, VDAC1, VDAC3, VDAC2

Further genes annotated to more specific terms (82):
A0A8V0ZXX8, ANO1, ANO10, ANO4, ANO6, ANO8, ANO9, BEST1, BEST3, BEST4, BSND, CFTR, CLCA2, CLCC1, CLCN1, CLCN2, CLCN3, CLCN4, CLCN5, CLCN6, CLCN7, CLCNKB, CLIC2, CLIC3, CLIC5,
CLIC6, GABRA1, GABRA3, GABRA4, GABRA5, GABRA6, GABRB2, GABRB3, GABRD, GABRE, GABRG1, GABRG2, GABRP, GABRQ, GABRR1, GABRR2, GABRR3, GLRA1, GLRA2, GLRA3, GLRB, KCNK7, LOC100859549, LOC421108, LOC428967,
MFSD8, OCA2, PACC1, SLC12A1, SLC12A2, SLC12A3, SLC12A4, SLC12A5, SLC12A7, SLC12A8, SLC12A9, SLC1A1, SLC1A3, SLC1A4, SLC25A14, SLC26A1, SLC26A11, SLC26A2, SLC26A3, SLC26A4, SLC26A5, SLC26A6, SLC26A7, SLC26A8, SLC26A9,
SLC4A8, SLC5A5, SLC5A6, SLC6A1, SLC6A2, TTYH1, TTYH3
